microRNA set: RP11-723O4.9
Species: Homo sapiens
Database: miEAA, NPInter mature

microRNAs (1):
hsa-miR-106a-3p
